GO term: equatorial microtubule organizing center
Species: Candida dubliniensis CD36
Database: Gene Ontology annotations
Description: A microtubule organizing center formed by a band of gamma-tubulin that is recruited to a circumferential band of F-actin at the midpoint of a cell and which nucleates microtubules from the cell division site at the end of mitosis.
Identifier: GO:0000923
Synonyms: EMTOC; equatorial microtubule organising centre
Parent terms: is a microtubule organizing center; part of cell division site
Aspect: cellular component
Evidence codes: IEA electronic annotation

Genes annotated directly (3):
- CD36_32280 (uncharacterized protein): located in, IEA
- SPC98 (Spc98p): located in, IEA
- TUB4 (gamma-tubulin): located in, IEA
